Anti-nuclear factor positive
Homo sapiens, Enrichr library DisGeNET

Set type: genes associated with a disease
Resource: https://www.disgenet.org

Genes (21):
TNFSF15, FAS, IL12A, IL2RB, MMEL1, IL2RA, TNPO3, PTPN2, STAT4, IRF5, MMP2, PTPN22, SPIB, POU2AF1, NLRP1, IL12RB1, CASP10, TYK2, ANKRD55, FASLG, CD247
